# alpha-methylacyl-CoA racemase deficiency

Organism: Mus musculus
Source: Alliance of Genome Resources disease annotations
Evidence codes: IEA electronic annotation; TAS traceable author statement

A peroxisomal disease that is characterized by retinitis pigmentosa resulting in progressive visual failure, learning difficulties, a peripheral neuropathy, and hypogonadism and that has material basis in homozygous mutation in the AMACR gene on chromosome 5p13.2-q11.1.

Associated genes (1):
- Amacr (alpha-methylacyl-CoA racemase): implicated, TAS (Amacr<tm1Jkh>) PMID:15016763 | implicated via orthology, IEA based on AMACR (Hsa)

Identifier: DOID:0060602
Synonyms: AMACRD; AMACR Deficiency
Parent terms: is a lipid metabolism disorder; is a nervous system disease; is a peroxisomal disease
